# SKMEL2

Organism: Homo sapiens
Source: Harmonizome dataset BioGPS Cell Line Gene Expression Profiles
Set type: cell line
Association: gene-cell line associations by differential expression of gene across cell lines
Measurement: gene expression by microarray

High expression (700):
TRAIP, MCC, HSPA6, PFKFB4, CA8, GBA3, NAGA, NLGN1, XRCC6, MAGEB1, MELTF, ARHGEF11, NDUFA6, S100A1, NAA11, LUZP4, MLXIP, GAL3ST4, COL9A3, XAB2, ITGB3, BMX, PLXND1, C22orf46P, PPFIA1,
SSX1, CITED1, SSX5, NGFR, COL11A2, MAGEC1, NXF2, SOX10, MAGEC2, CCDC134, PPY, SAGE1, TRAF1, SNU13, ABCD1, RANBP10, ARIH2, S100B, RANGAP1, ST13, PMM1, HSPA4, METTL13, SORT1, FGF13,
LAMTOR5, BCAP31, SLC25A17, DESI1, SOX13, CENPM, EP300, RPS3, SPAG9, GGA3, ABHD6, MAGEA6, ADGRG1, FADD, WDR3, CYB561D2, MAGEA3, UBP1, WDR55, SLC25A44, RBX1, EGLN1, FBXW11, ETV4, GORASP1,
JADE2, LOC100127972, SLC6A8, POLR2F, MAP2K3, HSPA2, SDC3, TAP2, SRM, CNP, TRIM33, TEX2, COMT, CTTN, WHRN, HCG4, PAGE1, GDAP2, CYP1A1, IDI2-AS1, BCAS3, NPL, RTP4, XPNPEP3, TRIM48,
PAEP, ABCG5, SPRING1, APOD, KATNIP, ATP6V0A4, MAGEA8, SSX3, CD96, RLBP1, ACSS3, DZANK1, NLK, TMEM255A, KCNAB1, FCER1G, CAPN3, LIN7B, SOHLH2, SERPINA3, SOX5, PHACTR1, KCNN2, RAD54L2, POLDIP3,
GOSR2, KIN, PCMT1, ERBB3, TYW2, BECN1, CDC37, PAPSS1, TMA7, TMEM164, SLC9A6, ANKS1A, WDR46, FAM86B1, H2AZ1, HIPK1, GAR1, VDAC1, STK10, INPP5F, ARPC1B, ATP1B3, CCN3, KAT2B, ARMCX5,
LITAF, RPP14, MTMR14, FAM222B, PLP1, TOMM70, BRCA1, MXI1, NUDT4, PSME3, EIF4G1, PLA2G6, SPCS1, MAN1A2, FER, CCDC47, TOB2, EIF2AK1, GLUD2, SLC20A1, SFT2D2, PGGT1B, LONP2, SLC19A3, PICK1,
EGF, CYP2J2, CEP97, IL13RA2, CD33, LSAMP, CSTA, ZNF668, ACTL8, MBP, RNF125, MAT1A, GYG2, FCGR2A, CSF2RA, TRIP12, SLC25A38, DAG1, ST3GAL4, OAT, KHDRBS3, PIK3R3, RXYLT1, RPL39L, FLJ42627,
RCHY1, PMP2, RAB7A, CSDE1, G6PC3, MAU2, HMGXB3, CSNK1E, PSMB4, LYPLA2, CDK2, CSTF2T, ABCF3, NOTCH2, RNF123, CAPZA1, AMPD2, ATP6AP1, ABHD14A, MAP2K2, SPATA2, CLINT1, VANGL1, PSAP, MGAT4B,
DPY19L1, RABIF, HSPA8, ST8SIA1, TRIM62, IGSF3, MCTS1, ATOX1, MFSD12, PRKCSH, RARS1, ETF1, PTTG1, SNF8, DUSP10, GNAI3, PCLO, GPR137B, ASB9, ROPN1B, MMP8, CYB5R2, MAGEA10, SEMA6A, CCNJL,
MOCS3, HEY2, EXTL1, RPH3A, ATP10B, EN2, SLC27A3, CEACAM1, CT55, SH3TC2, STAG3, IL1RAPL1, SLC23A2, ATRN, SASH1, SLC25A14, CHST11, DVL3, ELOA, TPST1, SMUG1, TCOF1, GJB1, PFDN6, NCLN,
TBC1D16, SH3BP5, GAS7, VPS13D, MED12, IK, RNF31, ZCCHC2, ENTPD6, RRP9, LAP3, TSPAN3, MECP2, MAF, DZIP3, IFI35, M6PR, TMEM115, TYRO3, GRN, BCHE, PTTG1IP, SCARB1, SLC38A10, ITPR1,
CIAO1, SLAMF7, MORF4L2, TMEM184B, NCDN, TTLL5, AHSA1, S100A13, FKBP1A, DUSP4, STX7, HPS4, HPS5, BIN3, ATG101, PRAME, IL12RB2, GPR19, MARCHF3, NCALD, COL21A1, PLEKHA4, COL9A2, GRIA2, MMACHC,
DCAF16, CADPS2, HR, NRP2, DDX43, RPS6KA5, DNAH6, KCTD13, FZD9, RPLP2, KLHL21, ZC3H13, ADCY1, VAT1, PDZRN3, SRP19, DMXL1, DHRS11, RGS1, SIRPA, MICAL3, AKR1A1, YIPF6, GNPTAB, PCBP4,
PIGB, HNRNPAB, PHLDA3, ATP6V1B2, MAPK7, LGMN, TULP4, SQSTM1, NAB2, ANTXR1, LYSET, ADAM19, PDE3B, RAB5B, PMEL, ANKRD40, VAMP7, RPAP1, BEX3, MACIR, PILRB, TCF20, RUBCN, HARS1, KANK1,
RPL39, UBA52, PRDX1, G3BP1, SUPT6H, RRP12, FBXL18, FYCO1, ETV5, USP6NL, OR7E156P, HSP90AA1, LSM14B, MAPK1IP1L, PEX26, MAGEA12, MPDZ, C1orf216, LYPLA2P1, APC, DAAM1, HMG20B, ST3GAL6, MTX2, RENBP,
ZNF654, C21orf91, TCN1, WDR5B, ITGA7, BEST1, EDNRB, DAAM2, RAB17, ITIH5, PLA1A, GMPR, SCRG1, FCMR, PRKCD, ZBTB25, CD22, ENTPD1, FCGR2B, FMO4, FAM86C1P, MLANA, SERPINA5, CHL1, CDH19,
INPP4B, BAMBI, APOLD1, ATP6V0E1, ACO2, BUD23, IP6K1, UQCRQ, DNAJA1, LYST, PGK1, SEC22B, PLOD3, SREBF2, GLA, GATAD2A, GNS, FHOD1, WDR26, TIMM8A, SHQ1, HPS1, ECHDC1, USP11, ADO,
MKNK1, ALG3, PRR4, ST6GAL1, CD63, DNAJC7, IDS, FXYD5, SCAMP3, MFGE8, TTLL4, ARPC4, SNAP23, AP3D1, ARMCX6, CANX, IVNS1ABP, OSBP2, PHLPP1, DDX17, ERC1, AVPI1, POLE, IFNGR2, CLCN7,
GSK3B, LEF1, LAMP2, SLC25A5, PSMA5, MAP3K7, DSTYK, PGAP6, MTF1, ZBED8, ARMCX3, HNRNPA2B1, TMEM177, CD59, IGF2BP2, TMEM259, ICAM1, KIAA1549L, MITF, ANKRD28, ASAH1, FNTB, CIT, ARAP2, CXCL1,
NPTX2, RBM19, VCX2, TYR, PLEKHB1, LZTS1, BTK, ST6GALNAC2, NSG1, MC1R, FGFR4, RUNX3, CUBN, GM2A, NR4A3, CRIPT, SLC67A1-AS, TRAF3IP2, CRADD, SPECC1L, SPRY4, RNF19B, SLC26A2, SLC1A4, APEH,
EEA1, PSEN2, SLC19A2, HGS, SERPINE2, BMPR2, COX17, CNPPD1, AHCYL1, BCL9, CGGBP1, PRKAR1A, WDR77, PRR7, POLR3D, CDK2AP1, SF3B5, UTP3, FAM13B, SNCA, C5orf15, SENP5, WASL, DCAF8, ERAP1,
TUSC3, SMG5, PRRG4, NEIL1, PPIA, B4GALT6, SCCPDH, ANXA5, G3BP2, TTC1, CBX4, SS18L1, PRRC2C, TRIM21, ZBTB48, SEPTIN9, HERC5, NDUFA1, USP22, JARID2, SLIRP, NLRP2, MLYCD, GPR65, DYNC1I1,
MCOLN3, GPR143, MIA, SLC45A2, DCT, P2RX7, SYTL2, CPS1, RASGRF1, CD74, CHML, URB1, NFKB2, ARNT2, PKNOX2, RPS6KC1, CHPF, SRRD, IL1RAP, TRANK1, DUSP3, SELL, CDC6, TXLNA, PLXNA1,
SUPT4H1, MCOLN1, CTAG2, GPR161, MLEC, MRM1, ZNF24, MAGEA5P, ATP1A1, QDPR, EBNA1BP2, FAM50A, RPL27, SBNO1, HSP90AB1, TDRD3, SYNM, NPAS1, CHD4, CPTP, TUSC2, NOC2L, TUBG1, GOLIM4, GPRC5B,
GSTO1, CREBL2, AATF, STAT2, IGF2R, ZNF215, TSLIG3A, CD83, ITPKB, HLA-DPA1, TOPBP1, ZKSCAN1, KIF13B, CREB3L2, RAPGEF2, AZGP1, GK3, RNF144A, CDKAL1, TMEM243, MAFF, ABCB9, GPNMB, RHOC, AP2S1,
RCAN2, DUSP6, AKAP9, SNX10, KCNS3, USP48, PLLP, CPN1, ALX1, RAB38, ACP5, MMP17, CA14, TNFRSF14, EYA1, APOC2, MAN2A2, WDR7, SHTN1, GYPC, LARP4, CPOX, AGA, TNIK, PLXNC1,
NT5DC3, HEY1, EEF2KMT, PLEKHA8P1, RPS4X, ITGB5, PIK3R1, RNF13, NRSN2, RAPGEF5, LRBA, ATP6V0C, CELF2, HECTD3, SLC25A46, SECISBP2L, PCTP, TASP1, MMP14, ASPSCR1, MAGEB2, LMAN2, RTF2, WBP2, C1GALT1C1

Low expression (604):
MTMR6, C22orf31, ZNF16, SDHA, PLSCR3, P3H4, ITGAE, UQCR10, CUL5, OSBP, NDUFV1, SPAG7, MAP2K4, CHRNG, SLC6A11, NDUFS8, LPIN2, LGTN, UCHL3, MPI, RAB6A, DCTN2, SDHAP1, ARAP1, WDR41,
DARS1, ANP32CP, DLAT, MPST, SNAP29, RAB3GAP1, FAM149B1, BRIX1, CERS6, ABCA2, DLX2, XBP1, CLCF1, DECR2, TENT4A, ACTG2, FAU, PPP2R1B, PCK2, ANKZF1, ECI1, TAF1B, FBXL7, PTK7, COX8A,
BORCS6, HERPUD1, PPIC, DCUN1D2, ELP4, R3HDM1, POMT1, PLXNB2, FOLH1, FAM162A, KCTD17, CRKL, MRPL49, ZNF451, ACAT1, GABPB1, ABCC1, ZFR, COA4, PCID2, IL15RA, GOLPH3, N4BP2L2, EMC6, RPL21,
YJU2, NFRKB, SNRNP27, KAT5, RNF208, STX8, RPL13A, NDUFS6, PITPNM1, PNMT, BRD1, EEF1G, SDHD, KMT5B, UBXN4, CNNM4, GMEB2, GAS6, TBC1D2, MED4, UNKL, CLUHP3, RPL26, ETS2, EXOSC8,
TRAFD1, DERL2, HIC2, APC2, IFT27, METTL22, AP3B1, HMGXB4, RAB11FIP5, ABR, TRMT112, MEGF6, PUS3, TMEM267, MICU2, SUSD6, SMO, RPA1, POLR2G, GLOD4, CASZ1, MYL6, CAMKK2, THAP12, ATPAF2,
VOPP1, YIF1A, ICE2, SPTLC1, PAIP1, BANF1, MRPL11, ZMAT5, FKBP10, HDHD5, PPP1CA, SUMO3, LRP3, DPF2, COPS3, F11, RESF1, SPAG4, CCNB1IP1, PPP2R5B, TRMU, POLD3, NKAPD1, MAP3K20, CSTPP1,
KHK, TFCP2, PDS5B, XPO4, BTN2A1, PAAF1, FAAH, MZT2B, SLCO2A1, CEP57, MCAT, SNHG32, TMEM134, FGFR1, DOCK6, COPB1, SART3, PNP, DLX6, STAP2, SCO2, RHOT1, ATP9A, FAM168A, MINK1,
GPRC5C, ST6GALNAC4, BRD9, MIS12, FCHSD2, UBE2G1, PEX11A, RNASE3, CLPB, DHCR7, ALG5, EVA1B, ZBTB35, RBMS2, P4HTM, FRAT1, ANAPC15, PLAAT4, WDR70, HEBP2, RTCB, PTCD2, TSPAN13, YAF2, MCUB,
PPA2, VPS28, FAM168B, TARS1, BCR, KCNG1, REV1, RIN3, SDC1, SUCLA2, TBL1X, HIKESHI, ATP5MG, ENSA, CCNT2, RNF139, TAF2, AFF3, MRPS10, PSMD7, TST, IPO5, HINFP, CAP2, AMPD3,
TUBGCP3, MMP9, CAPN1, NUP88, TXN2, DUSP11, ZHX3, CAMTA2, VEGFA, TMEM258, CPT1A, CHMP4A, CRYM, MRPS30, DGKA, IL2RB, CAMK1, SLC25A12, COX10, ZNF143, PSMB6, ACHE, ICE1, SLPI, DEF8,
GEMIN4, ARHGEF28, RABEP1, SGF29, BBOF1, ANKRD49, ALG12, FARS2, CCT5, ATRAID, C2CD3, APLP2, EXOC3, ATXN10, BCAS4, DMAC2, CHTOP, PPP3CB, CDC42EP1, ATAD2B, BRF2, MBTPS2, TIMM17B, CCDC30, ZFPL1,
NCOR1, ZMYM2, KYAT3, SIRT2, RPL13, RTN3, DDB1, INO80D, MARCHF6, EIF3D, FASTKD3, PPM1F, SKP2, MPPE1, DNMT3B, NKX3-1, NOL3, CSF2, WHR1, KDM2A, C11orf68, RPS19, PARD3, ARFGAP3, IFT140,
P2RX5, PITPNB, CKAP2, MED20, TKFC, HACD1, TUBA4A, PODXL, PRSS50, SLC38A1, CELA3B, CES2, MICA, STARD5, MTMR3, CTDNEP1, MAPK3, CDR2L, UGGT2, ZBTB16, CDKN1A, ADPRM, PPP6R2, RBM7, SSRP1,
MTMR12, MVK, TTC4, TBC1D31, RPL18, SERPINH1, CDC42EP2, PPP6R3, SLC25A11, UPF3A, NXT1, GPALPP1, DLK2, AP1B1, ZNF14, TIMM22, SRD5A1, SAMD14, MAT2A, BCS1L, RRAS2, DLG3, FOLR2, CCDC90B, NAA40,
PPP1R14B, CLP1, TNFRSF8, TMEM161A, NXN, BIN1, HMGCS1, CRELD2, TMEM126B, COL13A1, OBI1, RAD1, PRDX2, VPS37C, RUSC2, KANSL2, EEF1B2, ASNS, EIF3L, THOC1, RBFOX2, ROBO4, SIAH1, MAP4K2, CHMP3,
TAF1D, RPS3A, PES1, BAG2, NDRG3, PLCB3, ODF2, CER1, BCL2L1, ZW10, B3GNT1, SIRT1, SMARCE1, CEBPG, UBE2D4, NAA16, LSM14A, NCAM1, PTP4A3, FADS2, MKNK2, CYTH4, MTO1, CTNNBIP1, PRPF8,
RPS18, MUS81, AARS1, PCBP3, OTUB1, TRIP10, POGLUT2, XKR8, NXF1, MEN1, EVPL, ZNF629, SIK2, MRPS31, GADD45A, SZT2, ITFG2, FIBP, SYNGR3, APP, DRG1, PLAAT2, TERF2, MPDU1, DAP,
BID, SUB1, STK26, HCK, PACS1, ENTREP3, HPS6, TGM3, NIPBL, ZNF7, ASCC1, SAP18, CACNA1A, MED25, PRPSAP2, RANBP1, CEND1, RABL6, DSG2, RWDD2B, ALDH2, OVOL1, E4F1, AIP, NOL12,
NFX1, SLC8A1, DOK1, CLSTN3, AGMAT, ARCN1, MTERF4, AOAH, SEMA4D, PCF11, TSKU, ULBP2, DOLPP1, MRPS15, TMEM120B, DUSP13B, NDRG1, TBC1D2B, TNNC1, RRAS, PEX3, ADAM23, ZNF184, NME3, MIPEP,
DNMBP, STK39, FBXO42, OGFRL1, PDGFA, OPRL1, SPA17, UQCRC2, ABCC4, ARHGEF10L, PEMT, IRAK4, RPL7A, GOLPH3L, FDPS, MYBBP1A, DIO2, ZNF202, C3orf18, KCND1, CCS, SBF1, DUSP12, WNT5B, FLII,
GTF2IRD1, ELP1, C14orf93, PDK1, PHKB, GNPAT, HFE, CDKN1B, RANBP17, DNAJC3, TMEM123, SF3B2, CYC1, EVX1, TRAPPC9, MRC2, MZT2A, ELOB, ZMYM5, NIPSNAP2, RPL6, GPN1, TMEM147, PRKAA1, PHACTR2,
UBE2L3, EPHB2, BBS1, MRPS35, MYCBP2, RPS7, LIN37, CTPS2, CTNND2, SLC9D1, KLHL22, ZNF146, BPIFA1, TPBG, CCL22, WBP4, HOXD9, PER2, CNOT2, TSPAN5, ADORA1, PRKCA, GTF3A, FAM171A1, NDUFA9,
CFLAR, TRIP6, NIPSNAP1, NR2F6, PCCA, GFOD3P, UQCRFS1, RPL28, SRSF11, ARHGEF7, SUCLG1, MRPS14, MXD4, CRYZL1, DIABLO, ROM1, MRPL16, MPRIP, LRRC40, EI24, DYRK1B, DEF6, SIK3, UNC119B, ING4,
PDXK, RCE1, CD3E, MTHFSD, GCAT, PAWR, NUP155, XPNPEP2, TUT4, ADGRB2, MLLT11, HNF4A, EFNA1, S100A3, INTS5, NDUFS4, AUH, ARHGAP10, CYBA, SH2D4A, YWHAH, PRRG2, PEX19, SFXN1, ZDHHC24,
TIMM8B, FBXO21, TIA1, STEAP3
